Organism: Homo sapiens
Source: ChEA3 tissue library, osteoblast
Content: genes co-expressed with the factor in samples of this tissue

Co-expressed genes (300):
STAT3, SLC35E2B, DNMT3A, MAN1A1, SLC9A9, PCMTD2, CH17-472G23.4, TNS2, CTDSP2, SMPDL3A, DENND2B, PLXNB1, FBXL7, FNDC3A, MTHFR, LRIG3, ASAP3, JMJD7-PLA2G4B, BCL6, CD302, TMEM184C, IFT140, SNX18, ZCCHC24, WDR19,
STK36, NEK9, TNS3, SLC2A10, DDX17, SRGAP2, TTC17, GPT, GGTLC4P, CREBBP, PIK3R1, PNPLA7, MEGF8, CRAMP1, NISCH, PLA2G6, SKOR1, ABCC5, SPIDR, THRA, RBL2, HECTD4, ADGRA2, C1S, TRAF1,
HR, AVIL, LPAR6, WDR27, KLHDC2, CROCC, CLK4, FOXO3, CACFD1, NFIA, GTF2I, GAS1, RP5-1022E24.6, RPL32P3, NIPAL2, LAMB2, TNRC18, RP11-106M3.2, TMEM80, ZFP41, FAM110B, SLC7A7, FRAS1, MFAP4, GLI3,
OR13E1P, PDGFRB, ELF1, HP1BP3, TMTC1, STAG3, SLC27A3, RNF150, TSPOAP1, RBM5, TMEM248, HDAC7, OBSL1, MTSS2, CICP14, COL16A1, SPRY1, LAMA4, KIAA1614, BOC, ZFP36L2, SLC38A4, MLLT6, SUDS3, RFTN1,
CYP39A1, PRPF40B, MAP3K12, C1R, MPZL1, PBXIP1, TM2D3, ARID1B, ZFP36L1, EEPD1, BIVM, BTN3A1, TUT4, RBM39, TRO, SF3B1, SIX5, C6orf120, RAD52, ZNF775, SSPOP, KAT8, MED12, KHNYN, ZNF362,
GTF2IP1, PTK2B, RGL1, PAN2, TNFRSF1A, RUNX1T1, C1RL, ZNF517, THBS2, RP11-162P23.2, MBTPS1, ADHFE1, SAP30L, GSTA4, TCF7L2, HSD17B1P1, CCDC102A, CREBZF, PEX6, OSBPL7, MKX, RP11-958N24.1, PER1, NID1, SUSD6,
MED13L, REV3L, PHYKPL, NUMA1, TBC1D10C, ANTXR1, CTDSPL, COL27A1, SEMA3B, PTK7, FAXDC2, ZHX2, PLIN4, ITPKC, SLC25A27, CBX6, GRAMD4, ZFP36, RBM33, FBXL14, GBP2, SEMA6C, PNMA8B, TECPR2, GDPD5,
ITPKB, C4A, CYP2T1P, ADGRD1, IL11RA, TUBGCP6, SYNGAP1, FBLN5, PHF2, STOM, SH3BP2, AHDC1, LTBP4, KLF15, TMT1A, STAT5A, LDB1, TBKBP1, PRRC2B, FAT4, CYP27A1, NINL, FBXW2, PHKA2, CAPN3,
PDGFRA, POM121L9P, EDA2R, DCN, LRP1, ACE, ANKRD13B, WDR11, AKT2, STAT2, MIDEAS, MTMR9LP, CARD8, GIGYF1, MST1, ERMP1, RNASEL, R3HDM2, BBC3, SLC40A1, PGS1, DLG5, ZNF862, PUM1, SLC12A9,
GPRASP1, RSPO1, ADAM33, ARHGAP20, TNRC6A, WDR6, TP53BP1, HEXD, IL1R1, C10orf105, WASF3, CICP16, EIF4A2, VPS39, AR, AC010980.2, LRRK2, YPEL4, FBLN2, MAST4, KCNIP2, SELENBP1, CNOT12, SSBP2, NFATC4,
CEBPD, SEMA4A, SNCAIP, ZBTB16, TRANK1, RSRP1, CYP7B1, MTMR3, WDR91, ZNF767P, CACNB2, TIA1, HACD4, VGLL4, DAB1, ZNF521, SGCE, FMO4, MKRN1, RP11-211G3.2, TCF4, BMF, PACS2, RP11-5A19.5, DUSP8P5,
TTC28, RNF175, JUND, ADAMTS10, FAM20C, RP11-1277A3.2, FBLN1, GTF2IP4, VHL, DPYD, TMEM119, CBFA2T2, JDP2, ABHD16A, VGLL3, TRIM4, RPS6KA2, PILRA, COL3A1, ZNF516, NBEA, CDC20P1, TMEM25, EPS15, TMEM129

Transcription factor: ZNF608 (zinc finger protein 608)
